Organism: Caenorhabditis elegans
Source: Gene Ontology annotations
Aspect: molecular function
Evidence codes: IBA biological aspect of ancestor; IEA electronic annotation; ISS sequence or structural similarity

Genes annotated directly (1):
- F59B2.3: enables, IEA; ISS; IBA

GO term: N-acetylglucosamine-6-phosphate deacetylase activity
Catalysis of the reaction: H2O + N-acetyl-D-glucosamine 6-phosphate = acetate + D-glucosamine 6-phosphate.
Identifier: GO:0008448
Parent terms: is a hydrolase activity, acting on carbon-nitrogen (but not peptide) bonds, in linear amides; is a deacetylase activity
